GO term: nucleobase transport
Species: Arabidopsis thaliana
Database: Gene Ontology annotations
Description: The directed movement of a nucleobase, any nitrogenous base that is a constituent of a nucleoside, nucleotide, or nucleic acid, into, out of or within a cell, or between cells, by means of some agent such as a transporter or pore.
Identifier: GO:0015851
Synonyms: nucleobase transmembrane transport
Parent terms: is a nitrogen compound transport
Child terms with annotated genes: purine nucleobase transport (28); pyrimidine nucleobase transport (5)
Aspect: biological process
Evidence codes: IEA electronic annotation

Genes annotated directly (1):
- NCS1 (permease, cytosine/purines, uracil, thiamine, allantoin family protein): involved in, IEA

Further genes annotated to more specific terms (30):
AT1G57980, PUP12, PUP14, PUP1, PUP8, PUP2, ATPUP13, NAT12, ATPUP20, PUP16, PUP4, PUP9, PDE135, PUP15, UPS2, AZG1, AZG2, PUP3, PUP17, PUP18, PUP7, AT4G18205, PUP5, UPS5, PUP19,
PUP10, UPS1, AT4G18220, PUP6, PUP11
